# negative regulation of vascular wound healing

Organism: Bos taurus
Source: Gene Ontology annotations
Aspect: biological process
Evidence codes: IBA biological aspect of ancestor; IEA electronic annotation

Any process that decreases the rate, frequency, or extent of blood vessel formation when new vessels emerge from the proliferation of pre-existing blood vessels and contribute to the series of events that restore integrity to damaged vasculature.

Genes annotated directly (2):
- ALOX5 (arachidonate 5-lipoxygenase): involved in, IEA
- SERPINE1 (serpin family E member 1): involved in, IBA

Identifier: GO:0061044
Parent terms: is a negative regulation of angiogenesis; is a regulation of vascular wound healing; is a negative regulation of wound healing
Regulates: negatively regulates vascular wound healing
